# manganese ion transmembrane transport

Organism: Drosophila melanogaster
Source: Gene Ontology annotations
Aspect: biological process
Evidence codes: IBA biological aspect of ancestor; IEA electronic annotation

A process in which a manganese ion is transported from one side of a membrane to the other by means of some agent such as a transporter or pore.

Genes annotated directly (3):
- CG42542 (uncharacterized protein): involved in, IBA
- Mvl (Malvolio): involved in, IEA
- SPoCk (Secretory Pathway Calcium atpase): involved in, IEA

Identifier: GO:0071421
Synonyms: manganese ion membrane transport; transmembrane manganese transport
Parent terms: is a manganese ion transport; is a monoatomic cation transmembrane transport
